Organism: Bos taurus
Source: Gene Ontology annotations
Aspect: molecular function
Evidence codes: IEA electronic annotation

Genes annotated directly (1):
- NAGLU (N-acetyl-alpha-glucosaminidase): enables, IEA

GO term: alpha-N-acetylglucosaminidase activity
Catalysis of the hydrolysis of terminal non-reducing N-acetyl-D-glucosamine residues in N-acetyl-alpha-D-glucosaminides.
Identifier: GO:0004561
Parent terms: is a hexosaminidase activity
